GO term: lactone catabolic process
Species: Sus scrofa
Database: Gene Ontology annotations
Description: The chemical reactions and pathways resulting in the breakdown of lactone.
Identifier: GO:1901335
Synonyms: lactone breakdown; lactone catabolism; lactone degradation
Parent terms: is a catabolic process; is a lactone metabolic process
Aspect: biological process
Evidence codes: IBA biological aspect of ancestor; IEA electronic annotation

Genes annotated directly (2):
- PON2 (paraoxonase 2): involved in, IBA; IEA
- PON1 (paraoxonase 1): involved in, IBA; IEA
